Organism: Homo sapiens
Source: Gene Ontology annotations
Aspect: molecular function
Evidence codes: IDA direct assay; IMP mutant phenotype

Genes annotated directly (2):
- AGO2 (argonaute RISC catalytic component 2): enables, IDA PMID:15260970; IMP PMID:22795694
- AGO3 (argonaute RISC catalytic component 3): enables, IMP PMID:29040713

GO term: endoribonuclease activity, cleaving miRNA-paired mRNA
Catalysis of the endonucleolytic cleavage of the mRNA in a double-stranded RNA molecule formed by the base pairing of an mRNA with an miRNA.
Identifier: GO:0090624
Parent terms: is a RNA endonuclease activity producing 5'-phosphomonoesters, hydrolytic mechanism
